Chondrosarcoma
Homo sapiens, DisGeNET, all sources

UMLS: C0008479
Class: Neoplastic Process

Score 0.3 or more (2):
EXT1, COL2A1

Score 0.1 to 0.3 (15):
MTOR, FGFR3, IDH1, IDH2, NR4A3, EXT2, TAF15, PTH1R, BCL2, CDKN2A, IL1B, MMP1, MMP13, TP53, VEGFA

Score below 0.1, mostly text-mined (368):
SOX9, RUNX2, HIF1A, MMP3, CDK4, EWSR1, MMP2, TNF, ACAN, C4BPA, GLI1, HLCS, PIK3CG, MAPK1, PRNP, PRDX2, VEGFC, ABCB6, CNMD, CYCS, CARD14, H3P10, AREG, BDNF, CASP3,
CRK, MAPK14, CCN2, CTNNB1, EDN1, EGFR, TNC, MMP9, ABCB1, PIK3CA, PIK3CB, PIK3CD, PTHLH, STAT3, AIMP2, GRAP2, AHSA1, RNF19A, POLDIP2, BMP2, GLI2, MDM2, MET, MYC, PPARG,
PTGS2, CCL5, TGFB1, CXCR4, CCN6, PDCD5, SIRT1, CD274, TEC, ACVR2A, AKT1, XIAP, CCND1, CDK2, CDKN2B, CHN1, COMP, CTSK, ETV5, FN1, ICAM1, IGF1, IL1A, IL6, CXCL8,
IL10, ITGAV, LDHA, MMP12, MT-CO2, PLAU, PTCH1, PTEN, RRAD, CXCL12, SIX3, SOX4, TERT, TIMP1, VHL, TNFSF10, TNFRSF11A, SPHK1, MBD2, ADIPOQ, ITM2B, TFG, PDPN, DKK1, PEG10,
SMUG1, RETN, MIB1, OSCP1, ADAMTS16, MIR10B, MIR30A, MTCO2P12, ACTB, ADAM8, PARP1, AGER, AHCY, AHSG, AMBP, ANGPT1, ANGPT2, ANXA5, AIRE, APRT, KLK3, ATR, BCL2L1, BMI1, BMP6,
BMP7, BMPR2, VPS51, CA11, CASP7, RUNX3, CCK, CCNA2, CD6, CD44, CD68, CDC25A, CDKN1A, CDKN1C, CDS1, CHEK1, CLCN3, CLU, CCR5, CCR7, COL1A2, COL4A5, COL11A2, VCAN, CSPG4,
CTAG1B, DAXX, DCN, DRD3, EFNA5, ENG, EPAS1, EPHA1, EPHB2, ERBB2, ESR1, ESRRB, EXT3, EZH2, FGFR1, FGFR2, GDNF, GFAP, GPC3, GLB1, GLS, HDC, HGF, HMGB1, FOXA1,
PRMT1, HSP90AA1, HSPG2, IFI16, IGFBP3, IHH, IL11, INHBA, INSM1, IRF5, ITGB3, JUNB, KIT, LEP, SMAD1, MAGEA4, MAP2, MATN3, MFAP1, MID1, MIF, MKI67, KMT2A, MMP7, MMP14,
MTAP, MTHFR, MYOG, NFATC2, CCN3, NRAS, SERPINE1, PDCD1, PDGFA, PDGFRB, PLAGL1, PLK1, PRKAA1, PRKAA2, PRKAB1, MAPK3, PROS2P, PTGER1, PTH, RAF1, RARG, RB1, RNASE3, RPE65, S100A1,
S100B, CCL11, SDC2, SFRP5, SFTPC, SLC12A3, SMARCB1, SMO, SPP1, SRC, TAFAZZIN, TBX3, TCF7, PPP1R11, TFPI, TGFB2, TGFB3, TIMP2, TIMP3, TLR1, TM7SF2, TMSB4X, TP53BP1, TP73, UCP2,
UCP3, KDM6A, UVRAG, VCAM1, HEMC, TFEB, TUSC3, SLC25A16, HMGA2, ALX1, IFT88, PPFIBP1, TNFSF11, TP63, BECN1, RIPK1, ADAM15, CCN4, SOCS3, LATS1, ATG12, NHERF1, ADAMTS4, ADAMTS3, ADAMTS2,
BAG3, APOBEC3B, TRAF4, RAB11FIP3, HS3ST1, HDAC6, EDIL3, NAMPT, TOB1, TLR6, TUBA1B, TUBB3, YAP1, NCOA2, SH2B2, POSTN, CKAP4, FERMT2, WIF1, KDM1A, KDM6B, LRCH1, SATB2, SRGAP2, HEY1,
BRD4, AMACR, HBP1, DISC1, DCPS, ADIPOR1, LINC00328, ZBTB7A, HDAC7, GDE1, BCOR, SPHK2, SLC12A9, CIP2A, ELSPBP1, MMP28, ADIPOR2, TET1, PDCD1LG2, CD276, SLC2A10, LBH, MAP1LC3B, ARHGAP24, SESN2,
GFM1, DNER, ADAMTSL1, NAPRT, MUC16, CHDM, GPBAR1, CREBRF, CSAG1, CTAG1A, CSAG3, BCAR4, MIR100, MIR145, MIR17, MIR186, MIR192, MIR20A, MIR204, MIR206, MIR21, MIR23B, MIR27B, MIR29B1, MIR29B2,
MIR30B, MIR96, MIR302C, MIR452, MIR494, MIR495, MIR497, MIR525, MIR518B, MIR519D, MIR507, MIR624, MUC5B, MIR454, HOTAIR, CD24, COMMD3-BMI1, CSAG2
